Organism: Mus musculus
Source: miEAA, miRTarBase mature

microRNAs (3):
mmu-miR-129-5p mmu-miR-590-3p mmu-miR-709

microRNA set: Parp3
